Organism: Homo sapiens
Source: Enrichr library Rare Diseases AutoRIF Gene Lists
Set type: genes associated with a disease
Resource: https://amp.pharm.mssm.edu/geneshot/

Genes (23):
- ARFGEF2 (ARF guanine nucleotide exchange factor 2)
- CHAT (choline O-acetyltransferase)
- COL6A2 (collagen type VI alpha 2 chain)
- DHCR7 (7-dehydrocholesterol reductase)
- DLL1 (delta like canonical Notch ligand 1)
- DYRK1A (dual specificity tyrosine phosphorylation regulated kinase 1A)
- ERG (ETS transcription factor ERG)
- FLNA (filamin A)
- FOXC1 (forkhead box C1)
- ITSN1 (intersectin 1)
- KCNJ6 (potassium inwardly rectifying channel subfamily J member 6)
- L1CAM (L1 cell adhesion molecule)
- MKI67 (marker of proliferation Ki-67)
- NADK2 (NAD kinase 2, mitochondrial)
- NSD1 (nuclear receptor binding SET domain protein 1)
- PHF10 (PHD finger protein 10)
- POR (cytochrome p450 oxidoreductase)
- PTER (phosphotriesterase related)
- RIOX2 (ribosomal oxygenase 2)
- RPE (ribulose-5-phosphate-3-epimerase)
- RTTN (rotatin)
- STAM (signal transducing adaptor molecule)
- TUBA1A (tubulin alpha 1a)

Set: Colpocephaly
